# lipodystrophy

Organism: Homo sapiens
Source: Rat Genome Database disease ontology annotations
Evidence codes: EXP inferred from experiment; IAGP association of genotype and phenotype; IEP expression pattern; ISO sequence orthology; ISS sequence or structural similarity

A connective tissue disease that is characterized by marked reduction, absence, and/or the redistribution of adipose tissue.

Genes annotated directly (17):
- AGPAT2 (1-acylglycerol-3-phosphate O-acyltransferase 2): IAGP from ClinVar PMID:14557463 | susceptibility, IAGP PMID:11967537
- BSCL2 (BSCL2 lipid droplet biogenesis associated, seipin): EXP from CTD PMID:25462787; IAGP PMID:11479539
- CAVIN1 (caveolae associated protein 1): IAGP from ClinVar PMID:25741868
- CCL2 (C-C motif chemokine ligand 2): IEP PMID:16697654
- EPHX1 (epoxide hydrolase 1): IAGP from ClinVar PMID:25741868
- ERCC1 (ERCC excision repair 1, endonuclease non-catalytic subunit): ISO PMID:24011075
- FBN1 (fibrillin 1): IAGP from ClinVar PMID:21594993
- INSR (insulin receptor): ISO PMID:14722613
- ITPR1 (inositol 1,4,5-trisphosphate receptor type 1): IAGP from ClinVar PMID:10664581
- KIF5B (kinesin family member 5B): IAGP from ClinVar
- LMNA (lamin A/C): IAGP from ClinVar PMID:10587585; IAGP PMID:12524233; IAGP from ClinVar PMID:15060110; 2 more
- MTX2 (metaxin 2): IAGP from ClinVar
- PARP2 (poly(ADP-ribose) polymerase 2): EXP from CTD PMID:21417348
- POLD1 (DNA polymerase delta 1, catalytic subunit): EXP from CTD PMID:23770608; IAGP from ClinVar PMID:25741868
- PPARG (peroxisome proliferator activated receptor gamma): IAGP from ClinVar PMID:10622252; IAGP PMID:10622252; IAGP from ClinVar PMID:25157153
- WRN (WRN RecQ like helicase): IAGP from ClinVar PMID:16673358
- ZMPSTE24 (zinc metallopeptidase STE24): EXP from CTD PMID:12913070; ISO PMID:21828285

Genes annotated directly: ISS from MouseDO (4):
MIPEP, ATP6V0D1, LPIN1, EBF1

Further genes annotated to more specific terms (30):
- NOTCH3 (notch receptor 3)
- CAV1 (caveolin 1)
- CCR2 (C-C motif chemokine receptor 2)
- SUPT7L (SPT7 like, STAGA complex subunit gamma)
- PSMA3 (proteasome 20S subunit alpha 3)
- PLIN1 (perilipin 1)
- AKT2 (AKT serine/threonine kinase 2)
- IL18 (interleukin 18)
- LMNB2 (lamin B2)
- PSMB9 (proteasome 20S subunit beta 9)
- MMP9 (matrix metallopeptidase 9)
- LIPE (lipase E, hormone sensitive type)
- PSMG2 (proteasome assembly chaperone 2)
- PRIM1 (DNA primase subunit 1)
- MMP1 (matrix metallopeptidase 1)
- PLAAT3 (phospholipase A and acyltransferase 3)
- NBAS (NBAS subunit of NRZ tethering complex)
- POMP (proteasome maturation protein)
- PSMB8 (proteasome 20S subunit beta 8)
- PCYT1A (phosphate cytidylyltransferase 1A, choline)
- TYROBP (transmembrane immune signaling adaptor TYROBP)
- ADIPOQ (adiponectin, C1Q and collagen domain containing)
- PSMB10 (proteasome 20S subunit beta 10)
- ACTL6B (actin like 6B)
- CIDEC (cell death inducing DFFA like effector c)
- ADRB3 (adrenoceptor beta 3)
- KCNJ6 (potassium inwardly rectifying channel subfamily J member 6)
- PSMB4 (proteasome 20S subunit beta 4)
- ADRA2A (adrenoceptor alpha 2A)
- TREM2 (triggering receptor expressed on myeloid cells 2)

Identifier: DOID:811
Synonyms: lipodystrophies
Parent terms: is a lipid metabolism disorder; is a connective tissue disease; is a Metabolic Skin Diseases
Child terms with annotated genes: proteasome-associated autoinflammatory syndrome (7); complete generalized lipodystrophy (9); partial lipodystrophy (12); mandibuloacral dysplasia type A lipodystrophy (2); mandibuloacral dysplasia type B lipodystrophy (1); lipoatrophic diabetes mellitus (3); Mandibular Hypoplasia, Deafness, Progeroid Features, and Lipodystrophy Syndrome (1); PRIMORDIAL DWARFISM-IMMUNODEFICIENCY-LIPODYSTROPHY SYNDROME (1); Marfan Lipodystrophy Syndrome (1); Keppen-Lubinsky Syndrome (1); Progressive Encephalopathy, with or without Lipodystrophy (1); HIV-Associated Lipodystrophy Syndrome (6); Polycystic Lipomembranous Osteodysplasia with Sclerosing Leukoencephaly (2)
